Gene list: PMC4143352 F7
Species: Homo sapiens
Database: Enrichr library PFOCR Pathways 2023
Study: PMC4143352
Set type: genes read from a pathway figure of a published paper
Resource: https://pfocr.wikipathways.org/

Genes (64):
- CD68 (CD68 molecule)
- CTSS (cathepsin S)
- NRARP (NOTCH regulated ankyrin repeat protein)
- CXCL13 (C-X-C motif chemokine ligand 13)
- LAPTM5 (lysosomal protein transmembrane 5)
- TLR2 (toll like receptor 2)
- USF1 (upstream transcription factor 1)
- ASS1 (argininosuccinate synthase 1)
- PLXDC2 (plexin domain containing 2)
- FXYD7 (FXYD domain containing ion transport regulator 7)
- KCND2 (potassium voltage-gated channel subfamily D member 2)
- HLA-B (major histocompatibility complex, class I, B)
- PDLIM2 (PDZ and LIM domain 2)
- LIN7B (lin-7 cell polarity scaffold B)
- HMX1 (H6 family homeobox 1)
- CD300C (CD300c molecule)
- LGMN (legumain)
- CTSE (cathepsin E)
- ITGAX (integrin subunit alpha X)
- ARF3 (ARF GTPase 3)
- B2M (beta-2-microglobulin)
- CD300C2
- PTPRC (protein tyrosine phosphatase receptor type C)
- C4B (complement C4B (Chido/Rodgers blood group))
- C1QA (complement C1q A chain)
- SORBS1 (sorbin and SH3 domain containing 1)
- SREBF1 (sterol regulatory element binding transcription factor 1)
- ARL2BP (ARF like GTPase 2 binding protein)
- C4A (complement C4A (Chido/Rodgers blood group))
- C1QC (complement C1q C chain)
- HTR1A (5-hydroxytryptamine receptor 1A)
- CTSZ (cathepsin Z)
- TPP1 (tripeptidyl peptidase 1)
- GNS (glucosamine (N-acetyl)-6-sulfatase)
- CR1 (complement C3b/C4b receptor 1 (Knops blood group))
- PRKCG (protein kinase C gamma)
- ABCA1 (ATP binding cassette subfamily A member 1)
- CTSA (cathepsin A)
- TM7SF2 (transmembrane 7 superfamily member 2)
- PLEK (pleckstrin)
- CD52 (CD52 molecule)
- STAT3 (signal transducer and activator of transcription 3)
- CTSD (cathepsin D)
- NCKAP1L (NCK associated protein 1 like)
- ITGB2 (integrin subunit beta 2)
- CTSB (cathepsin B)
- JUN (Jun proto-oncogene, AP-1 transcription factor subunit)
- OSMR (oncostatin M receptor)
- INPP5D (inositol polyphosphate-5-phosphatase D)
- SLC11A1 (solute carrier family 11 member 1)
- CD83 (CD83 molecule)
- ITGB5 (integrin subunit beta 5)
- TYROBP (transmembrane immune signaling adaptor TYROBP)
- RGS14 (regulator of G protein signaling 14)
- CYBA (cytochrome b-245 alpha chain)
- CCL3 (C-C motif chemokine ligand 3)
- TREM2 (triggering receptor expressed on myeloid cells 2)
- DLL1 (delta like canonical Notch ligand 1)
- MSN (moesin)
- POU3F1 (POU class 3 homeobox 1)
- ID2 (inhibitor of DNA binding 2)
- CNP (2',3'-cyclic nucleotide 3' phosphodiesterase)
- IRF8 (interferon regulatory factor 8)
- GFAP (glial fibrillary acidic protein)
